# ICD10:L40

Organism: Homo sapiens
Source: DISEASES (Jensen lab), knowledge channel; confidence from 1 to 5

Genes annotated directly: confidence 5, MedlinePlus (8):
- CARD14 (caspase recruitment domain family member 14)
- HLA-B (major histocompatibility complex, class I, B)
- HLA-C (major histocompatibility complex, class I, C)
- HLA-DRB1 (major histocompatibility complex, class II, DR beta 1)
- IL12B (interleukin 12B)
- IL13 (interleukin 13)
- IL23R (interleukin 23 receptor)
- TRAF3IP2 (TRAF3 interacting protein 2)
